# mitochondrial ribosome

Organism: Sus scrofa
Source: Gene Ontology annotations
Aspect: cellular component
Evidence codes: IBA biological aspect of ancestor; IEA electronic annotation

A ribosome found in the mitochondrion of a eukaryotic cell; contains a characteristic set of proteins distinct from those of cytosolic ribosomes.

Genes annotated directly (2):
- MRPL20 (mitochondrial ribosomal protein L20): is active in, IBA | located in, IEA
- MRPL57 (mitochondrial ribosomal protein L57): is active in, IBA | located in, IEA

Genes annotated directly: located in, IEA (10):
CHCHD1, DAP3, MRPL13, MRPL47, MRPL48, MRPL49, MRPL51, MRPS15, MTG1, MTG2

Further genes annotated to more specific terms (56):
A0A5G2RDX8, A0A8D0ZHN3, A0A8W4FEF6, A0A8W4FJQ4, GADD45GIP1, LOC102162472, MRPL1, MRPL10, MRPL11, MRPL12, MRPL15, MRPL16, MRPL17, MRPL18, MRPL19, MRPL2, MRPL22, MRPL23, MRPL24, MRPL3, MRPL30, MRPL32, MRPL33, MRPL34, MRPL36,
MRPL37, MRPL38, MRPL4, MRPL40, MRPL41, MRPL42, MRPL43, MRPL44, MRPL46, MRPL50, MRPL52, MRPL54, MRPL55, MRPL58, MRPL9, MRPS10, MRPS11, MRPS14, MRPS17, MRPS18B, MRPS18C, MRPS2, MRPS26, MRPS27, MRPS31,
MRPS34, MRPS35, MRPS5, MRPS6, MRPS7, MRPS9

Identifier: GO:0005761
Parent terms: is a organellar ribosome; part of mitochondrial matrix
Child terms with annotated genes: mitochondrial large ribosomal subunit (44); mitochondrial small ribosomal subunit (19)
